inhibitory synapse
Homo sapiens, Harmonizome dataset GO Cellular Component Annotations 2015

A synapse in which an action potential in the presynaptic cell reduces the probability of an action potential occurring in the postsynaptic cell. (Gene Ontology, GO_0060077)

Link: http://amigo.geneontology.org/amigo/term/GO:0060077
Set type: cellular component

Genes (9):
GABRG2, GLRA1, GPHN, IGSF9, IGSF9B, IQSEC3, MAF1, NLGN2, SLC32A1
